calcium-dependent protein serine/threonine phosphatase activity
Sus scrofa, Gene Ontology annotations

Catalysis of the reactions: protein serine phosphate + H2O = protein serine + phosphate; and protein threonine phosphate + H2O = protein threonine + phosphate. These reactions require the presence of calcium ions.

Identifier: GO:0004723
Synonyms: calcium-dependent protein serine/threonine phosphatase, intrinsic catalyst activity
Parent terms: is a protein serine/threonine phosphatase activity
Child terms with annotated genes: calmodulin-dependent protein phosphatase activity (4)
Aspect: molecular function
Evidence codes: IEA electronic annotation

Genes annotated directly (3):
- PPP3CA (protein phosphatase 3 catalytic subunit alpha): enables, IEA
- PPP3CB (protein phosphatase 3 catalytic subunit beta): enables, IEA
- PPP3CC (protein phosphatase 3 catalytic subunit gamma): enables, IEA

Further genes annotated to more specific terms (1):
PPM1F
